Organism: Homo sapiens
Source: Enrichr library ARCHS4 IDG Coexp
Set type: genes whose expression correlates most with the named gene across public RNA-seq samples
Resource: http://amp.pharm.mssm.edu/archs4

Genes (299):
AC004987.9, AC005522.6, AC064850.4, AC130709.1, ACSBG2, ACTL7A, ACTL7B, ACTRT2, ADAM6, ADGB, AGAP13P, AKAP3, AKAP4, AL356053.1, ALMS1, ANKRD30BP3, ANKRD42, ANKRD53, ANTXRL, ARMC2, AXDND1, BOD1L2, BPIFA3, BTF3P13, C10orf62,
C16orf78, C16orf82, C20orf141, C20orf173, C21orf140, C22orf46P, C2orf78, C3orf22, C6orf163, CABS1, CABYR, CALR3, CAPZA3, CATSPERD, CCDC136, CCDC157, CCDC177, CCDC180, CCDC185, CCDC187, CCDC188, CCDC196, CCDC54, CCDC63, CCDC7,
CENPU, CEP152, CES5AP1, CFAP144P1, CFAP47, CFAP54, CH507-42P11.2, CIMAP1D, CMAHP, CPAP, CRISP2, CST13P, CTA-246H3.8, CTAGE1, CTD-2008P7.6, CTD-2213F21.1, CYCSP55, CYP11B1, DCDC2C, DKKL1, DNAH11, DNAH6, DNAH7, DNAI4, DNAI7,
DNAJB7, DNAJB8, DNAJC4, DRICH1, DUSP21, EFCAB13, EFCAB6, ENPP7P7, ETNK2, EZH2, FAM153A, FAM153B, FAM186A, FAM187B, FAM217A, FAM81B, FBXL13, FBXO24, FNDC8, FSCB, FUNDC2P2, GARIN1B, GARIN2, GARIN3, GARIN4,
GARIN5B, GARIN6, GIGYF2, GOLGA6B, GOLGA6C, GOLGA6D, GOLGA6L2, GOLGA6L22, GOLGA8F, GOLGA8G, GOLGA8O, GOLGA8T, GPAA1, GSK3A, GTF2IP12, GTF2IP20, GTSF1L, H1-7, H1-9P, HMGB4, HNRNPA1P15, HOMER2P1, HOMER2P2, HSFY1P1, HSFY2,
HSPD1P9, HYDIN, INSM2, IQCF4P, KDM5A, KIAA1328, KIF2B, LELP1, LOXHD1, LRRC37A11P, LRRC37A6P, LRRC37A9P, LRRC74A, LRRC9, LRTM3, MAP3K19, MARCHF10, MEIOC, MORC1, MPHOSPH9, MROH2B, MS4A14, MT1XP1, NPFF, NPIPB1P,
NSUN4, NT5C1B, NUPR2, ODAD2, ODF1, OPN5, OR11K1P, OR2H1, OR7E156P, PCSK4, PGAM1P7, PGK2, PHF7, PLCZ1, POLR1HASP, POTED, PPP1R2C, PRM1, PRM2, PRNT, PROCA1, PRR30, PRSS58, RAD21L1, RANP5,
RGS22, RNASE11, RNF133, RNF148, RNF151, RNF17, ROPN1, RP11-104H15.12, RP11-114H24.2, RP11-124L9.2, RP11-1379J22.7, RP11-156P1.2, RP11-166B2.1, RP11-244K5.6, RP11-249L12.1, RP11-24M17.5, RP11-266L9.3, RP11-296A16.1, RP11-306I1.1, RP11-309P22.1, RP11-360D2.1, RP11-384B12.3, RP11-384K6.6, RP11-402G3.5, RP11-403F21.4,
RP11-451F14.1, RP11-457D20.2, RP11-486O13.5, RP11-526D8.7, RP11-527L4.9, RP11-566K19.5, RP11-578F21.4, RP11-632K20.6, RP11-726G1.1, RP11-727F15.14, RP11-798K23.3, RP11-82H13.2, RP11-98J23.1, RP5-860F19.8, RPGR, RPL17P3, RPL39P26, RPL39P40, RSPH10B, RSPH10B2, SEPTIN4, SH3GL3, SMCP, SMKR1, SOX30,
SPACA4, SPAM1, SPANXN2, SPANXN5, SPATA18, SPATA3, SPATA31A1, SPATA31A3, SPATA31C1, SPATA31C2, SPATA31D1, SPATA31D3, SPATA31D4, SPATA31D5P, SPATA31E1, SPATA31F1, SPATA31F2P, SPATA32, SPATC1, SPATS1, SPEM1, SPEM2, SPMIP4, SPMIP6, SPPL2C,
SPZ1, SRRM5, SSX7, STPG3, TBATA, TBC1D26, TBC1D28, TBC1D3F, TBC1D3G, TCP11, TEX26, TEX35, TEX38, TEX44, TEX55, TEX56P, TMCO5A, TMCO5B, TMEM191C, TMEM31, TMEM67, TNP1, TNP2, TPD52L3, TPPP2,
TRIM42, TRMT5, TSSK1B, TSSK2, TSSK6, TTLL6, TTLL8, TUBB8P1, TUT7, TXNDC2, U51561.1, UBE2U, UBL4B, UBQLN3, UBQLNL, VN1R32P, VWA3B, WDR49, WDR7, YTHDF2P1, ZDHHC19, ZFAND4, ZMYND12, ZSCAN1

Gene set: ULK4 IDG kinase ARCHS4 coexpression
